PD187514
Homo sapiens, Probes & Drugs

Targets (11):
- CHRNA7 (cholinergic receptor nicotinic alpha 7 subunit): biochemical pActivity 7.55
- CHRNB3 (cholinergic receptor nicotinic beta 3 subunit): biochemical pActivity 7.55
- CHRNB2 (cholinergic receptor nicotinic beta 2 subunit): biochemical pActivity 7.55
- CHRNA2 (cholinergic receptor nicotinic alpha 2 subunit): biochemical pActivity 7.55
- CHRNA5 (cholinergic receptor nicotinic alpha 5 subunit): biochemical pActivity 7.55
- CHRNA9 (cholinergic receptor nicotinic alpha 9 subunit): biochemical pActivity 7.55
- CHRNA4 (cholinergic receptor nicotinic alpha 4 subunit): biochemical pActivity 7.55
- CHRNB4 (cholinergic receptor nicotinic beta 4 subunit): biochemical pActivity 7.55
- CHRNA3 (cholinergic receptor nicotinic alpha 3 subunit): biochemical pActivity 7.55
- CHRNA10 (cholinergic receptor nicotinic alpha 10 subunit): biochemical pActivity 7.55
- CHRNA6 (cholinergic receptor nicotinic alpha 6 subunit): biochemical pActivity 7.55
